# protein geranylgeranylation (GO:0018344)

Organism: Danio rerio
Source: FishEnrichr library GO Biological Process GeneRIF Predicted zscore
Set type: genes predicted for the term from their co-expression with genes already linked to it

Genes (97):
pappa2, snai1a, pak4, cfl1l, grhl1, slc26a2, plxnb2a.1, cdk9, creb3l2, cemip2, tdgf1, wls, yap1, twist3, tjp3, snu13b, akap12b, myh9a, cldnb, vox, ippk, ccne1, grhl3, wnt5b, vgll4l,
dtl, tbx16, tor1, slc43a1a, col1a1b, cdh1, dvl2, ntn5, osr1, ctcf, dlx3b, elavl1a, nucleolin, rab8a, cxadr, enpp2, plrg1, etv4, tp53bp2a, gspt1l, cxcr4a, tnpo2a, vrtn, tmprss4a, apela,
mapk14a, prmt5, ncaph, pou5f3, tp63, ddx39ab, foxq1a, tbxta, ajuba, cavin1b, runx2b, cd2ap, ism1, aqp3a, ptgdsb.1, amotl2a, mych, smarca4a, sox11b, slc16a1b, pip5k1aa, tfap2c, exoc5, arf1, id1,
cdt1, lum, jupa, has2, inppl1a, sall4, ano1a, ezh2, cav1, ctnna1, esco2, uhrf1, wnt11, pard6gb, vangl2, fgfr1a, ror2, fbl, rac1a, ar, krt8, ybx1
